Gene list: COPII-COATED ER TO GOLGI TRANSPORT VESICLE
Species: Homo sapiens
Database: Enrichr library COMPARTMENTS Curated 2025
Set type: proteins located in a subcellular compartment
Resource: https://compartments.jensenlab.org/Search

Genes (82):
ERGIC2, SURF4, CNIH4, HLA-DRB5, TMED1, TMED3, LMAN2L, HLA-DQA2, HLA-A, LMAN2, PDCD6, GOSR2, SEC16B, YIF1B, COL7A1, HLA-DPA1, TMED2, HLA-DRA, HLA-G, ECPAS, CIDEB, CNIH1, FOLR2, HLA-DQB2, SEC23B,
TMED7, GOLGA2, F5, IER3IP1, GRIA1, SEC31A, LMAN1L, STX17, SLC30A5, MCFD2, SAR1B, CTSZ, HLA-B, SEC24D, TMED5, USO1, VTI1B, TMED10, TMED6, SAR1A, SERPINA1, CNIH2, HLA-F, STX5, SEC23IP,
SEC22B, AREG, VTI1A, TGFA, TMED9, TMED4, ERGIC1, ERGIC3, CTSC, LMAN1, HLA-DQA1, B2M, TEX261, SEC24B, HLA-DRB3, SEC16A, SEC24A, F8, CNIH3, CD74, CD59, SEC13, HLA-C, SEC24C, KLHL12,
YIF1A, HLA-DRB1, HLA-E, SEC23A, PEF1, DDHD2, SEC31B
